Organism: Mus musculus
Source: CellMarker 2.0
Tissue: Tongue
Condition: Oral Squamous Cell Carcinoma

Marker genes (5):
- Slc1a3 (solute carrier family 1 (glial high affinity glutamate transporter), member 3): experiment (PMID 34759321)
- Scn7a (sodium channel, voltage-gated, type VII, alpha): experiment (PMID 34759321)
- Slc6a2 (solute carrier family 6 (neurotransmitter transporter, noradrenalin), member 2): experiment (PMID 34759321)
- Dio2 (deiodinase, iodothyronine, type II): experiment (PMID 34759321)
- Ncam1 (neural cell adhesion molecule 1): experiment (PMID 34759321)

Cell type: Glial progenitor cell, Tongue, Oral Squamous Cell Carcinoma
Papers: Dietary palmitic acid promotes a prometastatic memory via Schwann cells. Nature 2021 (PMID 34759321)
